Gene list: PMC3470785-NIHMS377161-supplement-3.pdf-545-PLAGL1 PLAGL1
Species: Homo sapiens
Database: Enrichr library Rummagene transcription factors
Study: PMC3470785
Set type: gene sets mined from supplementary tables of open-access papers
Resource: https://rummagene.com/

Genes (39):
- TCP11 (t-complex 11)
- NAPA (NSF attachment protein alpha)
- CRYGA (crystallin gamma A)
- CD151 (CD151 molecule (Raph blood group))
- CNMD (chondromodulin)
- CCDC110 (coiled-coil domain containing 110)
- EIF5 (eukaryotic translation initiation factor 5)
- BICRA (BRD4 interacting chromatin remodeling complex associated protein)
- MUC5B (mucin 5B, oligomeric mucus/gel-forming)
- DSG1 (desmoglein 1)
- CHFR (checkpoint with forkhead and ring finger domains)
- ZCRB1 (zinc finger CCHC-type and RNA binding motif containing 1)
- AMOTL2 (angiomotin like 2)
- OSCP1 (organic solute carrier partner 1)
- PIK3CA (phosphatidylinositol-4,5-bisphosphate 3-kinase catalytic subunit alpha)
- TENT5B (terminal nucleotidyltransferase 5B)
- SLK (STE20 like kinase)
- ALDH1B1 (aldehyde dehydrogenase 1 family member B1)
- PIK3R4 (phosphoinositide-3-kinase regulatory subunit 4)
- MRPS25 (mitochondrial ribosomal protein S25)
- MATR3 (matrin 3)
- MOS (MOS proto-oncogene, serine/threonine kinase)
- GTSE1 (G2 and S-phase expressed 1)
- ALG12 (ALG12 alpha-1,6-mannosyltransferase)
- DHODH (dihydroorotate dehydrogenase (quinone))
- DONSON (DNA replication fork stabilization factor DONSON)
- GRB14 (growth factor receptor bound protein 14)
- ROPN1L (rhophilin associated tail protein 1 like)
- GALNT14 (polypeptide N-acetylgalactosaminyltransferase 14)
- CKB (creatine kinase B)
- ASB8 (ankyrin repeat and SOCS box containing 8)
- SLC5A7 (solute carrier family 5 member 7)
- NTRK2 (neurotrophic receptor tyrosine kinase 2)
- FXYD7 (FXYD domain containing ion transport regulator 7)
- SMPDL3A (sphingomyelin phosphodiesterase acid like 3A)
- PDIA6 (protein disulfide isomerase family A member 6)
- KRT23 (keratin 23)
- PCDH11X (protocadherin 11 X-linked)
- PCDH11Y (protocadherin 11 Y-linked)
